Chaperonin-mediated protein folding
Homo sapiens, Harmonizome dataset Reactome Pathways 2024

Link: https://reactome.org/PathwayBrowser/#/R-HSA-390466
Set type: pathway
Association: protein-pathway associations from curated pathways
Measurement: association by literature curation

Genes (91):
- ACTB (actin beta)
- AP3M1 (adaptor related protein complex 3 subunit mu 1)
- ARFGEF2 (ARF guanine nucleotide exchange factor 2)
- CCNE1 (cyclin E1)
- CCNE2 (cyclin E2)
- CCT2 (chaperonin containing TCP1 subunit 2)
- CCT3 (chaperonin containing TCP1 subunit 3)
- CCT4 (chaperonin containing TCP1 subunit 4)
- CCT5 (chaperonin containing TCP1 subunit 5)
- CCT6A (chaperonin containing TCP1 subunit 6A)
- CCT6B (chaperonin containing TCP1 subunit 6B)
- CCT7 (chaperonin containing TCP1 subunit 7)
- CCT8 (chaperonin containing TCP1 subunit 8)
- CSNK2A1 (casein kinase 2 alpha 1)
- CSNK2A2 (casein kinase 2 alpha 2)
- CSNK2B (casein kinase 2 beta)
- DCAF7 (DDB1 and CUL4 associated factor 7)
- FBXL3 (F-box and leucine rich repeat protein 3)
- FBXL5 (F-box and leucine rich repeat protein 5)
- FBXO4 (F-box protein 4)
- FBXO6 (F-box protein 6)
- FBXW10 (F-box and WD repeat domain containing 10)
- FBXW2 (F-box and WD repeat domain containing 2)
- FBXW4 (F-box and WD repeat domain containing 4)
- FBXW5 (F-box and WD repeat domain containing 5)
- FBXW7 (F-box and WD repeat domain containing 7)
- FBXW9 (F-box and WD repeat domain containing 9)
- FKBP9 (FKBP prolyl isomerase 9)
- GAPDHS (glyceraldehyde-3-phosphate dehydrogenase, spermatogenic)
- GBA1 (glucosylceramidase beta 1)
- GNA11 (G protein subunit alpha 11)
- GNA14 (G protein subunit alpha 14)
- GNA15 (G protein subunit alpha 15)
- GNAQ (G protein subunit alpha q)
- GNB1 (G protein subunit beta 1)
- GNB2 (G protein subunit beta 2)
- GNB3 (G protein subunit beta 3)
- GNB4 (G protein subunit beta 4)
- GNB5 (G protein subunit beta 5)
- GNG10 (G protein subunit gamma 10)
- GNG11 (G protein subunit gamma 11)
- GNG12 (G protein subunit gamma 12)
- GNG13 (G protein subunit gamma 13)
- GNG2 (G protein subunit gamma 2)
- GNG3 (G protein subunit gamma 3)
- GNG4 (G protein subunit gamma 4)
- GNG5 (G protein subunit gamma 5)
- GNG7 (G protein subunit gamma 7)
- GNG8 (G protein subunit gamma 8)
- GNGT1 (G protein subunit gamma transducin 1)
- GNGT2 (G protein subunit gamma transducin 2)
- HDAC3 (histone deacetylase 3)
- KIF13A (kinesin family member 13A)
- KIFC3 (kinesin family member C3)
- LONP2 (lon peptidase 2, peroxisomal)
- NOP56 (NOP56 ribonucleoprotein)
- PDCL (phosducin like)
- PFDN1 (prefoldin subunit 1)
- PFDN2 (prefoldin subunit 2)
- PFDN4 (prefoldin subunit 4)
- PFDN5 (prefoldin subunit 5)
- PFDN6 (prefoldin subunit 6)
- RGS11 (regulator of G protein signaling 11)
- RGS6 (regulator of G protein signaling 6)
- RGS7 (regulator of G protein signaling 7)
- RGS9 (regulator of G protein signaling 9)
- SKIC2 (SKI2 subunit of superkiller complex)
- SPHK1 (sphingosine kinase 1)
- STAT3 (signal transducer and activator of transcription 3)
- TCP1 (t-complex 1)
- TP53 (tumor protein p53)
- TUBA1A (tubulin alpha 1a)
- TUBA1B (tubulin alpha 1b)
- TUBA1C (tubulin alpha 1c)
- TUBA3C (tubulin alpha 3c)
- TUBA3E (tubulin alpha 3e)
- TUBA4A (tubulin alpha 4a)
- TUBA4B (tubulin alpha 4b)
- TUBA8 (tubulin alpha 8)
- TUBAL3 (tubulin alpha like 3)
- TUBB1 (tubulin beta 1 class VI)
- TUBB2A (tubulin beta 2A class IIa)
- TUBB2B (tubulin beta 2B class IIb)
- TUBB3 (tubulin beta 3 class III)
- TUBB4A (tubulin beta 4A class IVa)
- TUBB4B (tubulin beta 4B class IVb)
- TUBB6 (tubulin beta 6 class V)
- USP11 (ubiquitin specific peptidase 11)
- VBP1 (VHL binding protein 1)
- WRAP53 (WD repeat containing antisense to TP53)
- XRN2 (5'-3' exoribonuclease 2)
